Organism: Homo sapiens
Source: SignatureDB (Staudt laboratory)

Genes (47):
ADRB1, ALPK2, ASB2, ATF5, BATF3, CEBPB, CLEC2D, CSTA, CTH, EIF4EBP1, ERN1, FYN, G0S2, GPR63, GPT2, HADH, INHBE, ITGAL, KLHL4, LOC100131096, MFAP4, MTG1, NID2, NSUN7, PCDH20, PCK2, PHGDH, PMF1-BGLAP, PPP2R5E, PTGER2, RAB31, RAB33A, RBP1, RTL5, SESN2, SLC7A11, STC2, SYTL1, TBC1D16, TM6SF1, TMC6, TMC8, TMX4, TOX2, TRIB3, VPS37A, XPOT

Gene list: MYELOMA CD 1 SUBGROUP UP
